Organism: Homo sapiens
Source: SignatureDB (Staudt laboratory)

Genes (139):
- ACTA2
- ADAM19
- ADAR
- AFF1
- AGRN
- AIM2
- ANK3
- APOBEC3B
- APOBEC3G
- APOL1
- BAK1
- BST2
- CASP10
- CASP7
- GPATCH11
- CCL7
- CCL8
- CD164
- CD38
- CD69
- CEACAM1
- CNP
- CXCL10
- CXCL11
- CXCL9
- CYP2J2
- DEFB1
- DNAJA1
- DRAP1
- DUSP5
- DYNLT1
- ENDOD1
- FAS
- FASLG
- FCHSD2
- FGL2
- GBP1
- GBP2
- GCH1
- GMPR
- GPR15
- IDO1
- IFI16
- IFI35
- IFI44
- IFI44L
- IFI6
- IFIT1
- IFIT2
- IFIT3
- IFIT5
- IGFBP4
- IL12RB2
- IL15
- IL15RA
- IL18RAP
- IL1RN
- IL6
- IRF1
- IRF2
- IRF7
- IRF9
- IRS1
- ISG15
- ISG20
- JAK2
- KLF5
- LAG3
- LAMP3
- LGALS3BP
- LGALS9
- LPIN2
- LY6E
- MICB
- MT1B
- MT1G
- MT3
- MX1
- MX2
- MYD88
- NADK
- NAPA
- NMI
- NR4A3
- OAS1
- OAS2
- OASL
- OGFR
- PALM2AKAP2
- PGAP1
- PLSCR1
- PMAIP1
- PML
- PRDX4
- PRF1
- PRKD2
- PSMB8
- PSMB9
- PSME2
- RABGAP1L
- RBCK1
- RGS1
- RIN2
- RIPK1
- RPS6KA5
- RSAD2
- SAMHD1
- SECTM1
- SERPING1
- SOCS1
- SP100
- SP110
- SRGAP2
- STAT1
- STAT2
- STOM
- SYNE2
- TAP1
- TARBP1
- TDRD7
- TIA1
- TMEM187
- TNFSF10
- TNK2
- TRAFD1
- TRANK1
- TREX1
- TRIM14
- TRIM21
- TRIM22
- TRIM26
- TYMP
- UBA7
- UBD
- UBE2L6
- UCN
- VAMP5
- WARS1
- XAF1

Gene set: IFN PMBC 2X UP
